Organism: Gallus gallus
Source: Gene Ontology annotations
Aspect: biological process
Evidence codes: IBA biological aspect of ancestor; IEA electronic annotation

Genes annotated directly (2):
- FAM83D (family with sequence similarity 83, member D): involved in, IBA
- MAPRE1 (microtubule associated protein RP/EB family member 1): involved in, IEA

GO term: protein localization to mitotic spindle
A process in which a protein is transported to, or maintained in, a location within a mitotic spindle.
Identifier: GO:1902480
Synonyms: protein localisation in mitotic spindle; protein localisation to mitotic spindle; protein localization in mitotic spindle
Parent terms: is a protein localization to microtubule cytoskeleton
